# peroxisome biogenesis disorder 6A

Organism: Drosophila melanogaster
Source: Alliance of Genome Resources disease annotations
Evidence codes: IEA electronic annotation

A Zellweger syndrome that has material basis in homozygous or compound heterozygous mutation in the PEX10 gene on chromosome 1p36.

Associated genes (1):
- Pex10 (Peroxin 10): implicated via orthology, IEA based on PEX10 (Hsa)

Identifier: DOID:0080481
Synonyms: PBD6A; Peroxisome Biogenesis Disorder 6A (Zellweger)
Parent terms: is a peroxisomal biogenesis disorder; is a Zellweger syndrome
